# A1-7 ventral longitudinal muscle 4

Organism: Drosophila melanogaster
Source: Alliance of Genome Resources curated wild-type expression

The fourth dorsal-most ventral longitudinal muscle of embryonic/larval abdominal segments 1-7.

Genes expressed here (1):
- dpr10 (defective proboscis extension response 10): (embryonic stage 16, in situ reporter) PMID:30714906; (embryonic stage 17, in situ reporter) PMID:30714906

Further genes annotated to more specific terms (12):
- cact (cactus)
- CaMKII (Calcium/calmodulin-dependent protein kinase II)
- Csp (Cysteine string protein)
- dl (dorsal)
- Ip6k (Inositol hexakisphosphate kinase)
- NetB (Netrin-B)
- nSyb (neuronal Synaptobrevin)
- NT1 (Neurotrophin 1)
- Ptx1 (Ptx1)
- shakB (shaking B)
- spz5 (spatzle 5)
- Tl (Toll)

Identifier: FBbt:00058433
Synonyms: A1-7 ventral internal oblique 3; A1-7 vio3; A1-7 VL4
Parent terms: is a A1-7 ventral longitudinal muscle; is a ventral longitudinal muscle 4
Child terms with annotated genes: muscle cell of A1-7 ventral longitudinal muscle 4 (12); abdominal 1 ventral longitudinal muscle 4 (3); abdominal 2 ventral longitudinal muscle 4 (1); abdominal 7 ventral longitudinal muscle 4 (2)
